Organism: Homo sapiens
Source: Harmonizome dataset Klijn et al., Nat. Biotechnol., 2015 Cell Line Gene Expression Profiles
Set type: cell line
Association: gene-cell line associations by differential expression of gene across cell lines
Measurement: gene expression by RNA-seq

High expression (752):
MEGF8, ERF, LOC100506634, EMILIN2, CIC, GSK3A, DLGAP4, STARD4-AS1, ZNF526, LOC100131691, MZF1, CSRP1, ZNF446, LPP, WFDC3, SIM2, DSE, ZSWIM4, CRISPLD2, PAX6, SSC5D, GPAM, SLC2A6, SHISA4, SPACA6,
MAVS, COL7A1, CENPBD2P, LIN37, ZNF587, NAV1, TPRA1, PROSER3, DDA1, ZNF550, RABAC1, ABTB1, TPCN1, PRKCSH, IQGAP3, ZNF324B, OPA3, FBN1, ARFGAP1, FAAP24, NREP, LOC100132272, STARD4, SUPT5H, FBXL18,
TOR1B, CDK19, OSER1, ZNF324, WDR27, MYL9, C15orf62, ANKRD52, CCDC9B, PCED1A, LRFN3, TPM4, HIVEP1, TGFBR1, PDCD5, DMWD, FOSL2, MTCL2, RSPH3, LOC100507460, CFAP58, CDIPT, CEP89, AMZ1, UCKL1-AS1,
ZNF776, GBP1, FITM2, GOPC, COL27A1, SNX21, ZNF548, LOC730183, PEA15, ULBP2, COL5A3, AHDC1, NEXN-AS1, CD2BP2, PTGFRN, C22orf23, SLC35H1, LOC100287837, SNX33, DENND2B, MED29, MANBAL, DYRK1B, YJEFN3, ZNF133,
TGFB2, HHIPL2, SELENOM, MYLK2, MARCKS, ZNF547, ACTN1, ZNF444, NEXN, COL16A1, TMEM132A, RIPOR3, PML, DMAC2, CNN3, IL11, SPAG4, PLXDC1, BTBD19, INO80E, TGFB1I1, CNN1, SIN3B, GPATCH1, ODF2,
BRD4, TAGLN, ARHGEF40, MAFK, SIX5, PDLIM7, PRAF2, STC2, ZNF134, LOC389831, SH3BP5L, SRF, SOD2, LINC03124, PAF1, COLGALT1, CALD1, MRPS24, UBALD1, URGCP-MRPS24, RUNX2, ARHGEF1, LOC100128653, PIGT, RELA,
PNPLA2, L3MBTL1, SPOCD1, NFKBIB, TRAPPC2B, YWHAEP1, GXYLT2, DIDO1, AAR2, FBRS, STAC2, FABP6, SRCAP, ACOT8, ZYX, PTPRG, RTL8C, UBL7, PPP4R1L, DAPK3, PKD1L1, ZNF574, ILK, L1CAM, TPM1,
SMAD3, LMOD1, PLOD1, FUBP3, CRTC2, ACTA1, BICRA, FAM219A, SAMD4B, GGT7, ACTA2, OPN1SW, PIGO, PDLIM5, TPM2, AMPD3, TNIP1, NCOR2, RBM42, LMCD1, ACTN4, ZC3H12A, CSF1R, SYDE1, ZNF417,
CPNE1, PLEKHM2, GARRE1, TAGLN2, FXYD5, PSMC4, LOC642852, HIVEP2, BACC1, DMPK, NCOA5, COL5A1, ASB6, CLSTN1, MIR647, PALLD, GLIS3, WASHC2A, AHRR, PCSK7, SNORD17, ACO1, TSSK3, ZSCAN5A, DNAJB2,
LOC100128979, SLC9A3, TFAP2C, LOC100288152, CCDC107, MNMIP1, SLC39A14, NUAK1, ZNF335, LOC100129518, KMT2B, FADS3, HYCC1, MN1, SPEG, NCSTN, FMNL3, DNAJC25, GPR176, DRP2, UBE2M, DEPP1, C19orf12, HAUS5, TRIM62,
ZNF875, MIR3652, TBC1D13, BMF, ALKBH6, TNFAIP1, MIR1281, PLEKHG2, GNAI2, ERFE, WDR45, TNC, MYH9, TAOK2, BMP1, ARID1B, LINC00963, SCAND1, ARPC5, DNAAF9, MAP4, UBE3B, NCKAP5L, BABAM1, TLN1,
RSU1, BCORL1, ZNF337, ZNF584, ABAT, SULF2, SPIN2B, MROH8, RRAGA, GLIPR1, ZNF773, CNN2, ZNF211, SCG5, ECHDC2, RAB13, MB21D2, DZIP1L, SCN1B, GFPT2, ZNF749, TFE3, VASP, PRICKLE2, ANKS6,
TMEM158, CCDC142, CHMP2A, CERCAM, KLF9, PRSS23, OTULINL, MAP3K7CL, PKIG, NORAD, RFTN1, MAP1S, SIPA1L2, IGFBP7, EPB41L2, PALM2AKAP2, QKI, TTYH3, TBC1D10B, LOC100130548, ZNF8, PGAM1, TGFBI, UBOX5, LOC100506639,
ERCC6, MIR497HG, ANKZF1, GNRH2, PODNL1, ALG2, NKIRAS2, MIDEAS, RCC1L, TCEA2, TLE4, ARRDC1-AS1, CORO6, CFAP410, SAMD14, SPATA25, IKBKG, WDR62, TENT4A, PGM3, FBLIM1, MICAL2, FSTL3, CLSTN3, PITPNA,
TP53INP2, IGF2R, IRAG1, PRRT2, KCNK7, KRABD4, LOC100287049, PIK3CD, DDR2, KALRN, PLAC8, WFS1, ZDHHC14, MIR3655, LUZP1, PURB, DPYSL3, CILP2, CD101, CCNB3, DUSP1, MFN2, IGSF3, MTRF1L, UQCC1,
ERVK3-1, ITGAV, KIAA2013, SYNJ2, CROCCP2, VSIR, AP5S1, KLHL25, ZNF530, ZSCAN5B, AMIGO1, ARMC5, PCDHGB7, ADM, PEAK1, LTBP3, PAPPA, AKAP8, RNF20, SCAND2P, AGPAT4, LOC171391, LRRK1, ZNF496, ZNF304,
MICALL1, EVA1B, CTIF, STEAP3, TRIO, ARHGEF17, MRI1, ABL1, LOC646719, MOCS3, PGAM2, SNX3, ARHGEF25, POGLUT2, BMERB1, TMEM181, PTPRN, TBC1D2B, ACOT9, CCDC81, BOC, KIF26B, NDOR1, SIRT2, MMP25,
CACNA1C, KRABD3, ARPIN, C21orf58, MIP, SLC15A4, RRBP1, MTG2, CSAD, ZNF587B, PIP5K1C, OTUD5, PCDHGA11, CYB561A3, PPFIA4, ANKRD27, DNAJC1, CA9, SLC39A13, PAK4, SLC25A34, SPATA2, NDST1, LACC1, TSPYL1,
DENND5A, PCDHGC3, NECAP2, OTULIN, PCDHGA7, KIAA1217, TBC1D20, P4HA2, MEGF6, PSRC1, RPS6KA3, DISC1, ANKRD13C, SH3BP4, CDC25B, MNT, MATCAP2, LAMC1, GCNT7, FCHSD1, DRC9, NUP214, ARHGAP33, RTL8B, TRIM28,
THAP8, APMAP, MXRA7, L3HYPDH, B3GNT9, SACK1D, NNAT, DROSHA, ATXN1, WAC-AS1, EXT1, LOXL3, SACS, MAP7D3, IGF2BP3, RGS3, PRPF40B, PPIC, TBCB, SERPINH1, MCAM, CHST14, MRTFA, EHBP1L1, GPR135,
ZER1, FRMD6, PCDHGA1, PCDHGC4, KCNN3, LZTS3, VPS16, ICE1, PCDHGA10, PCDHGA6, MYBL2, PCDHGC5, PCDHGA5, C1QL1, PCDHGA4, SLC25A37, CCDC124, PCDHGA2, PCDHGB3, CYB561D1, PCDHGB6, PCDHGA8, METTL13, CASTOR1, CDCP2,
PCDHGA3, ZGPAT, NID2, TP53TG5, PARVA, PCDHGA9, ELMO2, MIGA2, SPARC, B4GALT1, PCDHGB1, SERPINB8, ZBTB4, CLIP3, NFIX, CASP3, RUSC2, IKBKE, FAM32A, ZNF585A, DAGLB, CCDC93, AKR1B1, SERINC3, AP1M1,
MTSS2, BBX, SNORA60, VCL, DLX2, MYLK, PLGRKT, MYLK-AS1, C19orf44, ST6GALNAC6, PCDHGB4, PCDHGA12, RNF146, PCDHGB2, USP11, GBP2, TMEM45A, OXSR1, CDH23, SVIL, PABIR3, ADGRA2, OBSL1, INPP5K, NDRG1,
AK4, NEURL2, AOPEP, ZNF439, FLNB, USB1, TGFB1, DLG4, ZHX3, TRIM32, MIR210HG, KSR1, ATG9A, LOC100653137, IFITM10, HPD, SLC25A27, BACH2, LOC100652768, PBXIP1, RIN3, ATRN, SMG6, RIN1, LOC100507507,
RGP1, HCCS, SLC12A5, ZNF551, CHPF2, ARHGAP42, MYO9B, AASS, CAMTA1, PABPC1L, ASS1, PLBD2, COL4A2, HSD17B6, MIA3, UBE2C, OAF, PPP1R9B, ITPRIP, LIMS1, ZNF787, ZNF850, SURF4, ZFP64, LOC100132356,
PSENEN, TXNRD2, MIR1914, PDPR, FAM120C, PCDHGB5, LOC100270804, ENTPD4, CYTH2, CC2D1B, RAI14, MAU2, SLC35E1, ZSCAN22, LOC100133039, GPX1, DCBLD1, ZNF608, C20orf144, LOC100130172, FBXO46, SUN2, FLNB-AS1, OSTM1, LAMB2,
EID2B, ABR, ZNF618, ZNF529, TICRR, LINC00652, B3GLCT, PRKAB2, URGCP, NPTN, UBE2J2, COL6A2, BCAR3, LOC730257, GABPB1-AS1, HECW2, TAPBP, H1-10-AS1, RNF216, SLC4A3, NPR2, TBCEL, MTCL3, AFAP1, TTC23,
RPS16, HAPLN3, TFPT, FBXO38, PRSS53, ACP2, FNDC5, ATOSB, PIK3C3, SMG5, FAM229A, UQCRFS1, ASXL1, AMPD2, EDC3, IFT74, CROCCP3, OPTN, PTPN23, AGRN, LOXL2, EFNA1, JAG1, CHSY1, PFKP,
CHERP, ARTN, DIPK1A, MED10, LOC145694, FHAD1, TSPYL4, KIF14, STAU1, MIR23AHG, UNC45A, ZNF599, ELK1, HCFC1, SERINC1, CREB3L1, COL1A1, FSTL1, IFT70A, ZBTB47, VCAN, MAP3K4, LOC100129046, CSF1, TRIOBP,
WDR81, GLT8D2, CDK16, CD58, SNHG11, ZSWIM3, MVP, PLA2G4C, C20orf204, EXTL3, CCDC22, IFFO2, ST20-AS1, CALCOCO1, LOC100507419, ZC3H7B, LIMK1, PANX1, PPP4R4, LOC729603, PCNX3, UGGT1, DIXDC1, PIAS3, NPB,
SNX30, PRC1

Low expression (784):
IPMK, BLOC1S5, CISD1, EEF1E1-BLOC1S5, STAG2, ZWINT, XIAP, TMEM102, MRPL58, SLC48A1, MIR1244-1, SPATA32, MAIP1, EEF1E1, EIF4A3, TTC16, ITGAL, TMED3, EHHADH-AS1, MIF4GD, RPL24, NIPSNAP2, PIGF, HMGN1, TMEM128,
CAMKK2, SH3BP1, ATPAF1, B9D1, ZNF639, MGARP, EPCIP-AS1, LOC100294145, DYDC2, TRUB1, NAXD, TOMM20L, UQCC2, LOC100506114, GTF3A, PCP2, PTAFR, SDHAP3, ASNS, MLX, FOS, LOC646021, MINAR1, RAD51L3-RFFL, CNBP,
MEAF6, COPS2, LOC100506379, TIMM9, FBXO33, BFSP2, NFKBIL1, ZFYVE28, TMEM106C, LOC100507316, NPEPPS, HSPA9, ANAPC13, MYH3, PARL, APRT, SRP68, RFFL, CNNM3, LMF1, EHHADH, KIAA0319, LOC202181, SLBP, DUSP2,
RAN, RAD51B, STN1, TP73, GEMIN7, MTERF3, ZNF846, TMEM70, MRPL55, USP50, ATP5PD, RDH10, SIGLEC10, STK26, TNFRSF10A-DT, LOC728613, TSN, FARSB, LINC00987, U2SURP, RMND5B, NFYC, MSI2, PMS2P2, CBR4,
DNAJC19, FAM204A, MRPS18B, GDF15, UBE2D2, C10orf143, VPS29, DYNLL2, GTF2IRD2P1, SEC22A, METTL2A, SMARCE1, SIGIRR, WWOX, TACO1, YTHDF2, LOC283588, LSM2, PATZ1, PPP1CC, TNNC1, KICS2, RNASEH1-DT, MRPS17, RPL22L1,
RTBDN, ZC3H15, ODC1, RBM45, EMC10, TLK2, LINC00467, PLD6, ANAPC10, GARIN5A, C2orf69, PRKAR1B, LYSET, RPL23A, VRK2, BAIAP3, THEM6, SLC35B3, NF1, NCK1, CMA1, SNRNP27, FIP1L1, MRPL15, SAMD10,
TNFRSF11A, GCFC2, NUDT7, FANCL, IQCB1, FDXR, SRCIN1, PAK1IP1, MRPS7, GPR179, TFG, TMEM14B, TMEM116, NIPA1, LCA5L, GLIPR1L1, EBAG9, IMMT, ATXN10, GRHL1, MTCH2, NAA25, DNAH14, MRPL45, TMEM41A,
TBCCD1, EIPR1, MTLN, ACSM3, C1orf50, PPCS, VIL1, MYNN, ZSCAN12P1, CEBPZOS, GRHL3, FGF11, FBXO11, WDR43, FAHD2CP, C22orf39, ZDHHC4, PIGL, POLR1H, ZFP1, RNF138P1, POLR3A, COIL, MRPS15, KCMF1,
TRIT1, SLC4A5, DLEU1, EEF1G, MRPL30, MRPL38, SPAST, HEATR4, IPO8, CUL3, MKRN2OS, CYSTM1, METTL5, SLC35B1, HMGA1, PMEL, MAD2L1BP, VILL, RUNDC3B, POLR1C, SLC45A4, TNFRSF10A, ZNF165, CCDC175, LRPPRC,
FOXN2, TSGA10, RNF139, PRR15L, MIR630, USP7, MRPL44, MRPS9, MYL5, STAB2, ALG1L2, NOP14-AS1, RCHY1, OPLAH, CFAP298, GJA9, MPHOSPH10, SLC3A1, SLC25A39, SLC44A4, SBDSP1, SHISAL2B, CGRRF1, ABHD1, ACTRT3,
PPP2R5A, TRIAP1, DCLRE1A, HAUS3, KANSL2, LRRC20, MRPL21, NOL11, NECAP1, ZNF488, EAF2, LRRC8B, USP30, SLC25A19, FAM86EP, NDUFB9, GTPBP10, ZNF252P, OLA1, ZNF92, SUMO2, ASNSD1, PIK3CB, ZNF57, MRPS18A,
HP11026, MRPS23, RTRAF, MED9, SH3BGR, NDUFS3, PNPT1, MRPL3, MBD4, IDE, FOXK2, RRP15, ENOPH1, GRSF1, PSMA3, MAK, PPFIBP2, ZBTB11-AS1, KLB, ACOX1, NFU1, NLN, DNALI1, NAA50, COG2,
MBNL3, NUDT14, CPSF4L, FARS2, NRN1L, SYBU, PNPO, PHYKPL, SPARCL1, DNAJC8, VPS54, PAXIP1-AS2, METTL9, LINC00482, ADAM1A, SNRPF, PAICS, ROCK1P1, UQCC6, ZNF766, VPS11, ZNF16, MCRIP2, SFXN4, WDR38,
CHCHD6, RIOX1, NT5C1B-RDH14, HIBCH, ANKRD39, LNX2, MSL1, FBXO36, TMC8, ATP6V1A, ARL10, DMC1, ODAD1, UTP18, SUZ12, TSEN54, H2BC6, PREPL, PPAT, MIR4647, ATF1, ZNF138, THAP4, METAP1, HSPD1,
CTC1, C19orf48P, RAB37, ARID3C, ECI1, NDUFAB1, RDH13, RHOT1, SNORA63, CLCN5, GPAT2, ARL5A, TRAPPC9, MRPS35, SNRPC, NBPF3, METTL21A, ASRGL1, LRRCC1, DUS1L, SNORD38B, PRKRA, ABCA3, HHEX, ACBD4,
NAE1, CLEC4A, MDH1, VCF1, DPY30, MRPL19, DCXR, H2BC7, CHCHD5, PSPH, CDC42SE2, TAS2R20, RB1, MBIP, TEFM, PPM1M, AKR1A1, DPH5, SUCLG1, PSMG3, MTIF3, PWWP2B, MIR4263, ALDH2, NENF,
NDUFAF6, NOP14, EIF2D, VSIG10L, LOC100506354, DDX1, RAD51D, NDUFA3, FTX, HSP90AB2P, MRPS5, PTP4A3, MOK, INSR, MUC20, ZNF77, TEX19, ANP32CP, PA2G4, EXOC6, LOC93622, PDIK1L, LMBR1, IMPA2, KHK,
NDFIP2, LHPP, METTL8, CCDC59, PDCL3P4, ANKRD46, PHKA1, TMEM170A, SMPDL3B, SP3, ZDHHC23, FTO-IT1, HAPSTR1, POP5, LOC728323, PREB, MRPL39, NDUFB10, HLA-DMB, MRPL11, TP53TG1, N4BP3, FUCA1, YARS2, VPS8,
RDH14, ETFB, GSDMA, COX18, NDUFAF8, NUP50-DT, TMEM52, BLVRB, MDM2, AMZ2, GTF3C2, BCL2A1, C17orf75, MRPL42, DYNLT2B, AOX2P, TMEM68, TIPIN, FRMD5, MAPKAPK3, PPTC7, MAP2, DTD2, BLTP3A, HTR2B,
STX18-AS1, SPHAR, MTHFD2, PRDX3, MRPL1, ARMC8, MSL2, C6orf52, SLC60A1, MBP, ZNF658, ANO1, SVBP, DNAJC27-AS1, PGAM5, PPP1R14B, TBC1D22B, SMARCD2, C6orf136, AP1S3, ZNF232, FASTKD2, ZNF641, NOPCHAP1, LOC100130093,
JPT1, ZNF678, CATSPERZ, NHERF1, LOC440434, SNRPG, FA2H, ZNF544, LOC100289098, TCEA1, ACP1, OARD1, C1orf35, POLB, NFIA, FLVCR1-DT, AMZ2P1, EIF4A2, METTL15, ERP29, GGPS1, PTPN6, ETFDH, ATP5F1B, NME1-NME2,
SLC25A16, ATP5MC3, GIN1, TBL1XR1, NIF3L1, ERI2, CFAP221, ATP6V0E2, CRYGS, APOM, NME1, ZNF184, UQCRB, DBP, HMOX2, FGD3, RRP1B, TOP6BL, GOT1, MMRN2, EIF1AD, PCCB, EBPL, CNIH1, RAD21,
SVIP, ATP6V0A1, CD22, LRP5, CDT1, DCUN1D1, OSGIN2, MTX2, TGDS, SEC24B-AS1, CNOT11, LGALSL, MRPS6, PAXIP1-DT, H2BC4, RBBP5, NPC1L1, PLCXD1, MTIF2, SDHAF2, LRRC37A6P, YEATS4, MRPL13, TBCA, FGFR4,
TRAP1, BLOC1S4, FAM53A, SNAI3, TTC3P1, IQANK1, USP39, MIR4723, EME1, PLA2G12A, ANKRD49, POPDC2, LTBR, COX7A2L, TMEM38A, MIR1204, TRAPPC2L, PCBP1-AS1, MED28, RP9, SREK1IP1, RND1, THAP12, PTGES3, RANBP17,
CAMLG, AUNIP, LOC100506248, TES, MYEOV, CHCHD10, PWWP2A, RIOK1, CHRNA3, LOC100506207, PYCR1, PNP, LSM5, ATP5MJ, EPHA10, STXBP4, DIABLO, NDUFA12, DCAF17, SUZ12P1, ATG4D, METTL23, CFAP70, PPA1, RALGPS1,
AVIL, GRB7, CCDC43, ZNF664, STRN3, MIS18A, GNA13, CITED1, ZFP62, RPS19BP1, TOB1-AS1, STPG1, C22orf15, PTCD2, POLR3E, GARS1, MRPL16, MAPK15, ABLIM2, C1QL3, LINC00471, GATB, CEP20, SSX2IP, RWDD2B,
BLOC1S2, LINC00847, TTYH2, GUF1, RNF149, CCDC47, H2BC13, AFTPH, GEMIN5, MED8, TMEM232, LIN9, LOC100130987, RBBP8, NME2, RPS6KB1, COA8, SPDYA, MRPL12, C8orf33, STX18, SSR1, PDS5A, HNRNPC, TMEM131,
HADHB, XKR8, SLC37A4, CCDC32, GMDS-DT, STMN3, C6orf132, NDUFA10, EIF1, GTF3C2-AS1, AIRIM, PSMA1, OCIAD1, SIMC1, PACRGL, SMYD5, ANGPTL4, NDUFA9, LOC728730, PEX1, NPM3, TMC6, CAMSAP3, LOC100506325, SDHAF3,
C2orf15, COX11, PTGDR2, PLEKHF2, KLHL35, PCBD1, ABCB10, LRRC75A, ESPN, TOB1, CEACAM1, TSPAN33, STAT6, STK32C, MAPKAPK5, CHRNA5, CHAC2, ZNF180, TERF1, MRPL10, CPSF3, LRRC37B, PACC1, MIR3064, ALG10,
FNDC8, SLC25A28, YRDC, PRPF40A, CFAP36, SLC25A41, RUFY1, H3C4, SLC49A3, LOC100287042, NT5C3A, TMEM14C, C1GALT1, CTRL, WASHC5, TRAF3IP3, ATP6V0B, SACK1E, SPOPL, TLK1, ASTE1, SBF2-AS1, RAPGEF3, PER2, SLC16A5,
MUTYH, HMBS, ALDH3A2, LOC100507501, PCID2, CD74, DNAAF5, CTSV, GGCT, CCNP, YOD1, MECR, CDC16, RPL35A, PTCD3, CIPC, ZNF702P, ELAVL1, NANOS1, PPP2R3B, KDM4A-AS1, NIFK-AS1, FGF18, FIBP, TMPO,
NPHP1, SMC1B, LIAS, SHMT1, STARD7, GRAMD4, MIR1244-2, BOLA3, FDX1

Gene list: G142
cell line derived from brain (Klijn et al., Nat. Biotechnol., 2015)
